Organism: Mus musculus
Source: MSigDB 2026.2.Mm, Mammalian Phenotype Ontology

Members (71):
- Aadacl4 (arylacetamide deacetylase like 4)
- Actmap (actin maturation protease)
- Amdhd2 (amidohydrolase domain containing 2)
- Arid1b (AT-rich interaction domain 1B)
- Asb7 (ankyrin repeat and SOCS box-containing 7)
- Atp1a3 (ATPase, Na+/K+ transporting, alpha 3 polypeptide)
- Btbd9 (BTB domain containing 9)
- C3 (complement component 3)
- Cacna1c (calcium channel, voltage-dependent, L type, alpha 1C subunit)
- Cacna2d1 (calcium channel, voltage-dependent, alpha2/delta subunit 1)
- Cacnb3 (calcium channel, voltage-dependent, beta 3 subunit)
- Cartpt (CART prepropeptide)
- Caskin1 (CASK interacting protein 1)
- Cdh2 (cadherin 2)
- Chrna4 (cholinergic receptor, nicotinic, alpha polypeptide 4)
- Comt (catechol-O-methyltransferase)
- Copz1 (coatomer protein complex, subunit zeta 1)
- Cpeb3 (cytoplasmic polyadenylation element binding protein 3)
- Cul4a (cullin 4A)
- Cyfip1 (cytoplasmic FMR1 interacting protein 1)
- Dele1 (DAP3 binding cell death enhancer 1)
- Disc1 (disrupted in schizophrenia 1)
- Dnmt3a (DNA methyltransferase 3A)
- Dtnbp1 (dystrobrevin binding protein 1)
- Emd (emerin)
- Fabp7 (fatty acid binding protein 7, brain)
- Gabra2 (gamma-aminobutyric acid type A receptor subunit alpha 2)
- Gabra5 (gamma-aminobutyric acid type A receptor subunit alpha 5)
- Gabrb3 (GABRB3, gamma-aminobutyric acid type A receptor subunit beta 3)
- Gpr139 (G protein-coupled receptor 139)
- Gpr85 (G protein-coupled receptor 85)
- Hdac2 (histone deacetylase 2)
- Homer1 (homer scaffolding protein 1)
- Homer2 (homer scaffolding protein 2)
- Il1r1 (interleukin 1 receptor, type I)
- Kcnip3 (Kv channel interacting protein 3, calsenilin)
- Kcnt2 (potassium channel, subfamily T, member 2)
- Kctd12 (potassium channel tetramerisation domain containing 12)
- Lrfn2 (leucine rich repeat and fibronectin type III domain containing 2)
- Lrrtm1 (leucine rich repeat transmembrane neuronal 1)
- Marchf3 (membrane associated ring-CH-type finger 3)
- Ms4a4a (membrane-spanning 4-domains, subfamily A, member 4A)
- Nbea (neurobeachin)
- Npsr1 (neuropeptide S receptor 1)
- Nsg2 (neuron specific gene family member 2)
- Oprm1 (opioid receptor, mu 1)
- Pald1 (phosphatase domain containing, paladin 1)
- Per2 (period circadian clock 2)
- Plaat5 (phospholipase A and acyltransferase 5)
- Ppp1r2 (protein phosphatase 1, regulatory inhibitor subunit 2)
- Prlhr (prolactin releasing hormone receptor)
- Rnf103 (ring finger protein 103)
- Rps6ka5 (ribosomal protein S6 kinase A5)
- Serac1 (serine active site containing 1)
- Shank3 (SH3 and multiple ankyrin repeat domains 3)
- Sla2 (Src-like-adaptor 2)
- Slc10a5 (solute carrier family 10 (sodium/bile acid cotransporter family), member 5)
- Slc6a4 (solute carrier family 6 (neurotransmitter transporter, serotonin), member 4)
- Slc8a2 (solute carrier family 8 (sodium/calcium exchanger), member 2)
- Slitrk4 (SLIT and NTRK-like family, member 4)
- Sox2 (SRY (sex determining region Y)-box 2)
- Spire1 (spire type actin nucleation factor 1)
- Tasor (transcription activation suppressor)
- Tent5a (terminal nucleotidyltransferase 5A)
- Tmem132e (transmembrane protein 132E)
- Tmem225 (transmembrane protein 225)
- Tmtc2 (transmembrane and tetratricopeptide repeat containing 2)
- Tsx (testis specific X-linked gene)
- Tulp4 (TUB like protein 4)
- Ubqln4 (ubiquilin 4)
- Uggt1 (UDP-glucose glycoprotein glucosyltransferase 1)

Gene set: MP_ENHANCED_CONDITIONING_BEHAVIOR
enhanced ability to change behavior in response to a reward or punishment each time an action is performed
Exact source: MP:0012316
